GO term: positive regulation of retrograde transport, endosome to Golgi
Species: Macaca mulatta
Database: Gene Ontology annotations
Description: Any process that activates or increases the frequency, rate or extent of retrograde transport, endosome to Golgi.
Identifier: GO:1905281
Synonyms: positive regulation of retrograde (endosome to Golgi) transport; up regulation of retrograde (endosome to Golgi) transport; up regulation of retrograde transport, endosome to Golgi; up-regulation of retrograde (endosome to Golgi) transport; up-regulation of retrograde transport, endosome to Golgi; upregulation of retrograde (endosome to Golgi) transport
Parent terms: is a positive regulation of intracellular transport; is a regulation of retrograde transport, endosome to Golgi
Regulates: positively regulates retrograde transport, endosome to Golgi
Aspect: biological process
Evidence codes: IEA electronic annotation

Genes annotated directly (1):
- EIPR1 (EARP complex and GARP complex interacting protein 1): involved in, IEA
